MP:0005029 abnormal amnion morphology
Mus musculus, Enrichr library MGI Mammalian Phenotype 2017

Set type: genes associated with a phenotype

Genes (16):
Becn1, Bmp1, Brca2, Cripto, Fgf8, Fn1, Foxf1, Hand1, Mecom, Mixl1, Otx2, Pxn, Sec23a, Smad5, Suz12, Tlx2
